Organism: Drosophila melanogaster
Source: Gene Ontology annotations
Aspect: biological process
Evidence codes: IDA direct assay; IGI genetic interaction; IMP mutant phenotype

Genes annotated directly (6):
- atos (atossa): acts upstream of, IMP PMID:35319107
- Ets97D (Ets at 97D): involved in, IMP PMID:19910925
- fh (frataxin): involved in, IDA PMID:28838288
- pths (porthos): acts upstream of, IMP PMID:35319107
- Sirt2 (Sirtuin 2): involved in, IMP PMID:25023514
- srl (spargel): involved in, IGI with Ets97D PMID:19910925

GO term: positive regulation of oxidative phosphorylation
Any process that activates or increases the frequency, rate or extent of oxidative phosphorylation.
Identifier: GO:1903862
Synonyms: positive regulation of respiratory-chain phosphorylation; up regulation of oxidative phosphorylation; up regulation of respiratory-chain phosphorylation; up-regulation of oxidative phosphorylation; up-regulation of respiratory-chain phosphorylation; upregulation of oxidative phosphorylation
Parent terms: is a regulation of oxidative phosphorylation; is a positive regulation of cellular respiration
Regulates: positively regulates oxidative phosphorylation
